Organism: Caenorhabditis elegans
Source: WormEnrichr library GO Cellular Component AutoRIF Predicted zscore
Set type: genes predicted for the term from their co-expression with genes already linked to it

Genes (200):
aat-3 acy-1 aex-3 agr-1 ajm-1 alg-1 apa-2 apl-1 atgp-1 attf-4 B0198.3 bam-2 bug-1 C02B10.3 C11E4.6 C14A11.2 C29H12.6 C35E7.4 ccb-1 cdh-1 cdh-3 cdh-9 ceh-6 cest-19 cfi-1
che-12 che-2 che-3 chts-1 cmk-1 cpna-5 crb-1 ctbp-1 cutl-26 daf-19 daf-3 ddr-1 ddr-2 dep-1 dgk-1 din-1 dip-2 dlg-1 dys-1 efn-2 egl-19 egl-2 egl-30 ephx-1 exc-7
F07A5.4 F07C6.4 F10E7.9 F10G8.8 F11D5.1 F25F8.1 F26F12.3 F28E10.1 F32B5.7 F33G12.6 F38B6.6 F42C5.9 F43B10.1 F47G4.4 F54C8.6 F54E4.3 F57A8.1 fln-2 fmi-1 fmil-1 frm-3 gid-2 gogo-1 gpb-1 grdn-1
H10E21.5 H11E01.3 hif-1 hlb-1 hlh-30 hst-3.2 inx-1 jac-1 jip-1 jmjd-3.1 jnk-1 jph-1 K05F1.6 K09F5.6 klc-2 lad-2 ldb-1 let-526 lgc-39 lin-14 lin-17 lin-59 lrch-1 mab-20 madd-2
madd-4 magi-1 mapk-15 max-1 mig-10 mig-15 mig-39 miz-1 mpz-1 myrf-2 nab-1 ncam-1 ncx-3 nep-21 nhr-1 nhr-3 nlr-1 nrx-1 pitp-1 plc-1 plx-2 ptp-1 ptp-3 ptrg-1 qui-1
R03H10.2 rbf-1 rgs-6 rhgf-1 rig-1 rig-3 rpm-1 rrc-1 rsf-1 sad-1 sax-3 scd-1 sem-4 set-19 shn-1 slo-1 sma-9 spc-1 spv-1 stn-1 sup-12 sup-37 syd-1 syd-2 syd-9
syg-1 syg-2 T28D6.4 tag-278 ten-1 toca-1 tpa-1 ttx-1 ttyh-1 unc-1 unc-10 unc-103 unc-115 unc-13 unc-14 unc-16 unc-18 unc-2 unc-33 unc-36 unc-41 unc-43 unc-44 unc-5 unc-51
unc-53 unc-6 unc-70 unc-73 unc-79 unc-80 unc-83 unc-86 vab-3 W03G11.4 W06H8.6 wdfy-3 Y39G10AR.11 Y43F8C.3 Y54G2A.26 Y64G10A.7 Y67D8C.9 Y73F8A.5 Y97E10AR.1 zag-1 zfh-2 zfp-1 ZK265.7 ZK287.1 zoo-1

Gene set: dendrite (GO:0030425)
